Organism: Homo sapiens
Source: KEA3, KinomeScan library
Content: kinases bound by a drug in KINOMEscan assays

Kinases bound (92):
- PIP5K1A (phosphatidylinositol-4-phosphate 5-kinase type 1 alpha)
- PLK4 (polo like kinase 4)
- TNK1 (tyrosine kinase non receptor 1)
- MAPK8 (mitogen-activated protein kinase 8)
- DAPK3 (death associated protein kinase 3)
- MYO3A (myosin IIIA)
- CLK1 (CDC like kinase 1)
- FRK (fyn related Src family tyrosine kinase)
- AURKB (aurora kinase B)
- ROCK2 (Rho associated coiled-coil containing protein kinase 2)
- MARK3 (microtubule affinity regulating kinase 3)
- DCLK2 (doublecortin like kinase 2)
- ERBB4 (erb-b2 receptor tyrosine kinase 4)
- DCLK3 (doublecortin like kinase 3)
- NEK6 (NIMA related kinase 6)
- STK17A (serine/threonine kinase 17a)
- TTK (TTK protein kinase)
- RPS6KA1 (ribosomal protein S6 kinase A1)
- AURKC (aurora kinase C)
- MELK (maternal embryonic leucine zipper kinase)
- RPS6KA2 (ribosomal protein S6 kinase A2)
- PGFRB
- SIK2 (salt inducible kinase 2)
- PTK2B (protein tyrosine kinase 2 beta)
- ULK3 (unc-51 like kinase 3)
- MARK1 (microtubule affinity regulating kinase 1)
- RPS6KA6 (ribosomal protein S6 kinase A6)
- RIPK1 (receptor interacting serine/threonine kinase 1)
- MET (MET proto-oncogene, receptor tyrosine kinase)
- PLK1 (polo like kinase 1)
- JAK3 (Janus kinase 3)
- AAK1 (AP2 associated kinase 1)
- CHEK1 (checkpoint kinase 1)
- AXL (AXL receptor tyrosine kinase)
- SRPK1 (SRSF protein kinase 1)
- RIOK3 (RIO kinase 3)
- DMPK (DM1 protein kinase)
- KPCD2
- FES (FES proto-oncogene, tyrosine kinase)
- KKCC1
- IGF1R (insulin like growth factor 1 receptor)
- KPCD1
- RIOK1 (RIO kinase 1)
- CDK7 (cyclin dependent kinase 7)
- SRPK3 (SRSF protein kinase 3)
- PHKG2 (phosphorylase kinase catalytic subunit gamma 2)
- EGFR (epidermal growth factor receptor)
- EIF2AK4 (eukaryotic translation initiation factor 2 alpha kinase 4)
- KPCD3
- MYLK4 (myosin light chain kinase family member 4)
- STK33 (serine/threonine kinase 33)
- BTK (Bruton tyrosine kinase)
- DYRK1B (dual specificity tyrosine phosphorylation regulated kinase 1B)
- CAMK1D (calcium/calmodulin dependent protein kinase ID)
- PHKG1 (phosphorylase kinase catalytic subunit gamma 1)
- NUAK2 (NUAK family kinase 2)
- STK16 (serine/threonine kinase 16)
- RET (ret proto-oncogene)
- DCLK1 (doublecortin like kinase 1)
- INSR (insulin receptor)
- MKNK2 (MAPK interacting serine/threonine kinase 2)
- FGFR1 (fibroblast growth factor receptor 1)
- TIE1 (tyrosine kinase with immunoglobulin like and EGF like domains 1)
- FLT3 (fms related receptor tyrosine kinase 3)
- CAMKK2 (calcium/calmodulin dependent protein kinase kinase 2)
- MAPK7 (mitogen-activated protein kinase 7)
- KIT (KIT proto-oncogene, receptor tyrosine kinase)
- NEK7 (NIMA related kinase 7)
- CSF1R (colony stimulating factor 1 receptor)
- RIOK2 (RIO kinase 2)
- ALK (ALK receptor tyrosine kinase)
- RPS6KA4 (ribosomal protein S6 kinase A4)
- STK17B (serine/threonine kinase 17b)
- CHEK2 (checkpoint kinase 2)
- ROS1 (ROS proto-oncogene 1, receptor tyrosine kinase)
- ITK (IL2 inducible T cell kinase)
- BMP2K (BMP2 inducible kinase)
- DAPK1 (death associated protein kinase 1)
- NUAK1 (NUAK family kinase 1)
- LTK (leukocyte receptor tyrosine kinase)
- DAPK2 (death associated protein kinase 2)
- INSRR (insulin receptor related receptor)
- CLK4 (CDC like kinase 4)
- FER (FER tyrosine kinase)
- PTK2 (protein tyrosine kinase 2)
- ULK2 (unc-51 like autophagy activating kinase 2)
- MARK4 (microtubule affinity regulating kinase 4)
- ULK1 (unc-51 like autophagy activating kinase 1)
- MAPK10 (mitogen-activated protein kinase 10)
- GAK (cyclin G associated kinase)
- AMPK
- TNK2 (tyrosine kinase non receptor 2)

Set: WZ4003
